FN3KRP (Homo sapiens): relations recorded in curated interaction databases

FN3KRP interacts with AAR2 (BioGRID) [PMID 28515276]; APP (BioGRID) [PMID 21832049]; BIRC3 (BioGRID) [PMID 30948266]; BRCA1 (BioGRID) [PMID 26831064]; BTRC (BioGRID) [PMID 37689310]; CAPZB (BioGRID) [PMID 35271311]; CCNF (BioGRID) [PMID 36114006]; CHMP4B (BioGRID) [PMID 31586073]; CIT (BioGRID) [PMID 31586073]; CLTA (BioGRID) [PMID 35271311]; COP1 (BioGRID) [PMID 37689310]; CUL3 (IntAct/BioGRID) [PMID 21145461]; CUL4B (IntAct/BioGRID) [PMID 21145461]; DCAF13 (BioGRID) [PMID 37689310]; DET1 (BioGRID) [PMID 37689310]; DOHH (IntAct/BioGRID) [PMID 28514442, 33961781]; DUSP23 (BioGRID) [PMID 27432908]; EFTUD2 (BioGRID) [PMID 28515276]; EGFR (BioGRID) [PMID 24797263]; ENG (IntAct/BioGRID) [PMID 31540324]; FBXW5 (BioGRID) [PMID 37689310]; HLA-A (IntAct) [PMID 34591642]; HNF4A (BIND) [PMID 14988562]; HSCB (IntAct/BioGRID) [PMID 28380382]; IGHA1 (IntAct) [PMID 28514442].
FN3KRP interacts with JAK1 (BioGRID) [PMID 36736316]; KIF14 (BioGRID) [PMID 31586073]; KIF20A (BioGRID) [PMID 31586073]; KIF23 (BioGRID) [PMID 31586073]; LACRT (IntAct/BioGRID) [PMID 26186194, 28514442, 33961781]; LTF (IntAct/BioGRID) [PMID 26186194, 28514442, 33961781]; MAP4K4 (BioGRID) [PMID 32640226]; MCM2 (BioGRID) [PMID 25963833]; MTMR14 (BioGRID) [PMID 28675297]; MTMR4 (BioGRID) [PMID 28675297]; PIGR (BioGRID) [PMID 26186194]; PIH1D1 (BioGRID) [PMID 28515276]; PLEKHA4 (BioGRID) [PMID 31091453]; PPIA (BioGRID) [PMID 26186194, 28514442]; PWP1 (BioGRID) [PMID 37689310]; RBBP4 (BioGRID) [PMID 37689310]; RBBP7 (BioGRID) [PMID 37689310]; SMU1 (BioGRID) [PMID 37689310]; SRC (BioGRID) [PMID 33961781]; TRIM67 (BioGRID) [PMID 36215168]; TULP3 (BioGRID) [PMID 33187986]; UBE3C (BioGRID) [PMID 33961781]; UBQLN2 (BioGRID) [PMID 33277362]; USP43 (IntAct/BioGRID) [PMID 19615732]; WDR53 (BioGRID) [PMID 37689310].
FN3KRP interacts with ZRANB1 (BioGRID) [PMID 35944360].